# Diamond-Blackfan anemia 5

Organism: Saccharomyces cerevisiae S288C
Source: Alliance of Genome Resources disease annotations
Evidence codes: IEA electronic annotation

A Diamond-Blackfan anemia that has material basis in heterozygous mutation in the RPL35A gene on chromosome 3q29.

Associated genes (2):
- RPL33B (60S ribosomal protein eL33 RPL33B): implicated via orthology, IEA based on RPL35A (Hsa)
- RPL33A (60S ribosomal protein eL33 RPL33A): implicated via orthology, IEA based on RPL35A (Hsa)

Identifier: DOID:0111883
Synonyms: DBA5; RPL35A-RELATED CONDITION; RPL35A-related Diamond-Blackfan anemia
Parent terms: is a autosomal dominant disease; is a Diamond-Blackfan anemia
